Organism: Homo sapiens
Source: DisGeNET, curated associations
Class: Mental or Behavioral Dysfunction

Associated genes (8):
- FGFR2 (fibroblast growth factor receptor 2): score 0.30; CTD; 1 papers
- OGG1 (8-oxoguanine DNA glycosylase): score 0.30; CTD; 1 papers
- PTEN (phosphatase and tensin homolog): score 0.30; CTD; 1 papers
- AKAP5 (A-kinase anchoring protein 5): score 0.30; CTD; 1 papers
- DISC1 (DISC1 scaffold protein): score 0.30; CTD; 1 papers
- SHANK1 (SH3 and multiple ankyrin repeat domains 1): score 0.30; CTD; 1 papers
- CLN6 (CLN6 transmembrane ER protein): score 0.30; CTD; 1 papers
- CAMKMT (calmodulin-lysine N-methyltransferase): score 0.30; CTD; 1 papers

Disease: Motor Skills Disorders
UMLS: C0026613
